Organism: Mus musculus (genes given as human orthologs)
Source: Harmonizome dataset MPO Gene-Phenotype Associations
Set type: phenotype
Association: gene-phenotype associations from phenotyping studies of knockout mice
Measurement: association by various assays depending on phenotype

Genes (18):
AFF1, ANK3, ATM, ATP2B2, CACNA1A, CEND1, COMMD3-BMI1, FOXP2, GRID2, GRIN2C, KLHL1, MAPK8IP2, NEUROD4, PRNP, RORA, SKOR2, SPTBN2, THRB

Gene set: thin cerebellar molecular layer
reduced width of the outermost layer of the cerebral cortex that contains the parallel fibers of the granule cells, interneurons such as stellate and basket cells, and the dendrites of the underlying Purkinje cells (Mammalian Phenotype Ontology, MP_0000890)
Link: http://www.informatics.jax.org/searches/Phat.cgi?id=MP:0000890
